# GABRG3-AS1

Organism: Homo sapiens
Source: Enrichr library lncHUB lncRNA Co-Expression
Set type: genes whose expression correlates most with the named gene across public RNA-seq samples
Resource: https://amp.pharm.mssm.edu/lnchub/

Genes (100):
- MARCOL (MARCO like)
- ST7 (suppression of tumorigenicity 7)
- H2BC17 (H2B clustered histone 17)
- H4C5 (H4 clustered histone 5)
- RUNX1T1 (RUNX1 partner transcriptional co-repressor 1)
- GXYLT1 (glucoside xylosyltransferase 1)
- H3C4 (H3 clustered histone 4)
- H2AC14 (H2A clustered histone 14)
- FAT3 (FAT atypical cadherin 3)
- MTRNR2L8 (MT-RNR2 like 8 (pseudogene))
- PRSS48 (serine protease 48)
- PIGL (phosphatidylinositol glycan anchor biosynthesis class L)
- IGSF10 (immunoglobulin superfamily member 10)
- MKX (mohawk homeobox)
- ZNF236 (zinc finger protein 236)
- RAD54L2 (RAD54 like 2)
- OR8B12 (olfactory receptor family 8 subfamily B member 12)
- ZNF286A (zinc finger protein 286A)
- PRR16 (proline rich 16)
- SCAF8 (SR-related CTD associated factor 8)
- FSCB (fibrous sheath CABYR binding protein)
- OR51S1 (olfactory receptor family 51 subfamily S member 1)
- WIF1 (Wnt inhibitory factor 1)
- AADACL2 (arylacetamide deacetylase like 2)
- ZBED4 (zinc finger BED-type containing 4)
- OR2D2 (olfactory receptor family 2 subfamily D member 2)
- ZNF624 (zinc finger protein 624)
- TAS2R30 (taste 2 receptor member 30)
- TSHZ2 (teashirt zinc finger homeobox 2)
- CLDN20 (claudin 20)
- ELOA3DP (elongin A3 family member D, pseudogene)
- DCHS2 (dachsous cadherin-related 2)
- MMP16 (matrix metallopeptidase 16)
- OR8B4 (olfactory receptor family 8 subfamily B member 4)
- TGFB2 (transforming growth factor beta 2)
- H2AC21 (H2A clustered histone 21)
- DEFB121 (defensin beta 121)
- CNTN3 (contactin 3)
- TAS2R19 (taste 2 receptor member 19)
- TAS2R20 (taste 2 receptor member 20)
- OR51F2 (olfactory receptor family 51 subfamily F member 2)
- EPHA4 (EPH receptor A4)
- NFIB (nuclear factor I B)
- H2BC7 (H2B clustered histone 7)
- H2BC13 (H2B clustered histone 13)
- IL17RD (interleukin 17 receptor D)
- OR51T1 (olfactory receptor family 51 subfamily T member 1)
- OR8B8 (olfactory receptor family 8 subfamily B member 8)
- VPS13B (vacuolar protein sorting 13 homolog B)
- OR51C1 (olfactory receptor family 51 subfamily C member 1)
- H1-4 (H1.4 linker histone, cluster member)
- ZNF532 (zinc finger protein 532)
- OR51A7 (olfactory receptor family 51 subfamily A member 7)
- TAS2R46 (taste 2 receptor member 46)
- TAS2R39 (taste 2 receptor member 39)
- MTX3 (metaxin 3)
- AKAP13 (A-kinase anchoring protein 13)
- KERA (keratocan)
- SETBP1 (SET binding protein 1)
- H2BC14 (H2B clustered histone 14)
- OR8D2 (olfactory receptor family 8 subfamily D member 2)
- C20orf144 (chromosome 20 open reading frame 144)
- USP22 (ubiquitin specific peptidase 22)
- OR51F1 (olfactory receptor family 51 subfamily F member 1)
- H4C2 (H4 clustered histone 2)
- MPDZ (multiple PDZ domain crumbs cell polarity complex component)
- ZSCAN23 (zinc finger and SCAN domain containing 23)
- MTRNR2L1 (MT-RNR2 like 1 (pseudogene))
- CCN4 (cellular communication network factor 4)
- WDR73 (WD repeat domain 73)
- OR6A2 (olfactory receptor family 6 subfamily A member 2)
- TAS2R43 (taste 2 receptor member 43)
- ODAD2 (outer dynein arm docking complex subunit 2)
- FAM9C (family with sequence similarity 9 member C)
- TAS2R31 (taste 2 receptor member 31)
- OR10D3 (olfactory receptor family 10 subfamily D member 3)
- CCDC144NL (CCDC144A N-terminal like (pseudogene))
- ASB18 (ankyrin repeat and SOCS box containing 18)
- H4C1 (H4 clustered histone 1)
- ZFHX4 (zinc finger homeobox 4)
- PCDH18 (protocadherin 18)
- ARID2 (AT-rich interaction domain 2)
- COL25A1 (collagen type XXV alpha 1 chain)
- H2BC11 (H2B clustered histone 11)
- DDI2 (DDI proteasomal shuttling factor 2)
- TET1 (tet methylcytosine dioxygenase 1)
- ANKRD61 (ankyrin repeat domain 61)
- CSKMT (citrate synthase lysine methyltransferase)
- ELOA2 (elongin A2)
- ADAMTS9 (ADAM metallopeptidase with thrombospondin type 1 motif 9)
- TENM1 (teneurin transmembrane protein 1)
- ALMS1 (ALMS1 centrosome and basal body associated protein)
- ELOA3BP (elongin A3 family member B, pseudogene)
- H2BC18 (H2B clustered histone 18)
- MGA (MAX dimerization protein MGA)
- ZNF462 (zinc finger protein 462)
- TEX47 (testis expressed 47)
- ELOA3P (elongin A3, pseudogene)
- FAT4 (FAT atypical cadherin 4)
- RAX (retina and anterior neural fold homeobox)
